microRNA set: Hspb11
Species: Mus musculus
Database: miEAA, NPInter mature

microRNAs (3):
mmu-miR-142a-3p, mmu-miR-340-5p, mmu-miR-6240
